Organism: Rattus norvegicus
Source: Rat Genome Database disease ontology annotations
Evidence codes: ISO sequence orthology

Genes annotated directly (1):
- Fars2 (phenylalanyl-tRNA synthetase 2, mitochondrial): ISO from OMIM; ISO from ClinVar PMID:25741868

Disease: hereditary spastic paraplegia 77
A hereditary spastic paraplegia that has material basis in mutation in the FARS2 gene on chromosome 6p25.
Identifier: DOID:0110822
Synonyms: autosomal recessive spastic paraplegia 77; SPG77
Parent terms: is a autosomal recessive disease; is a hereditary spastic paraplegia
